Pelvic Inflammatory Disease
Homo sapiens, Enrichr library DisGeNET

Set type: genes associated with a disease
Resource: https://www.disgenet.org

Genes (37):
- CD19 (CD19 molecule)
- CD247 (CD247 molecule)
- CD40LG (CD40 ligand)
- CHI3L1 (chitinase 3 like 1)
- CRP (C-reactive protein)
- CST3 (cystatin C)
- CTSA (cathepsin A)
- CTSB (cathepsin B)
- CXCL12 (C-X-C motif chemokine ligand 12)
- CXCL8 (C-X-C motif chemokine ligand 8)
- HSPA14 (heat shock protein family A (Hsp70) member 14)
- HSPA4 (heat shock protein family A (Hsp70) member 4)
- HSPD1 (heat shock protein family D (Hsp60) member 1)
- IFNG (interferon gamma)
- IL1A (interleukin 1 alpha)
- IL2RG (interleukin 2 receptor subunit gamma)
- IL4 (interleukin 4)
- MAN1B1 (mannosidase alpha class 1B member 1)
- MMP9 (matrix metallopeptidase 9)
- MPO (myeloperoxidase)
- MYD88 (MYD88 innate immune signal transduction adaptor)
- NOD1 (nucleotide binding oligomerization domain containing 1)
- P2RY14 (purinergic receptor P2Y14)
- PGR (progesterone receptor)
- PIK3CD (phosphatidylinositol-4,5-bisphosphate 3-kinase catalytic subunit delta)
- PTGS2 (prostaglandin-endoperoxide synthase 2)
- PTX3 (pentraxin 3)
- ROM1 (retinal outer segment membrane protein 1)
- SCGB1A1 (secretoglobin family 1A member 1)
- STAT3 (signal transducer and activator of transcription 3)
- TIRAP (TIR domain containing adaptor protein)
- TLR1 (toll like receptor 1)
- TLR2 (toll like receptor 2)
- TLR4 (toll like receptor 4)
- TLR6 (toll like receptor 6)
- WAS (WASP actin nucleation promoting factor)
- XIAP (X-linked inhibitor of apoptosis)
